# glycosylceramide catabolic process

Organism: Homo sapiens
Source: miEAA, miRPathDB GO Biological process mature

microRNAs (2):
hsa-miR-191-5p hsa-miR-615-3p
